Organism: Homo sapiens
Source: Enrichr library Rummagene signatures
Set type: gene sets mined from supplementary tables of open-access papers
Resource: https://rummagene.com/

Labelled down (359):
DNM1, SYT8, PPP1R1B, SCGB2A2, LYVE1, SLC1A6, HSD3B1, THRSP, HPGDS, PAPLN, PRLR, TSPYL5, TNS1, PLN, ACKR4, NCALD, GPRASP1, TMEM116, TPPP, ZNF107, NEBL, RTN4, CILP, RHPN2, ATP1A2,
C1QTNF7, BHLHE41, PRELP, WNT2B, DCLK1, PLLP, PLPP3, CHP2, GATA6, DACH1, CLDN1, COL3A1, LMOD1, GALNT15, PARD3, ZNF652, PLIN1, PRUNE2, GSTA5, ADH1A, LIFR, MYLK, KRT15, AHNAK2, FADS2,
PPM1A, SLC2A13, TPM2, SGCG, SOX6, SCARA5, CLDN8, IGFL2, ALDH3A2, FST, BAG2, EIF3M, UBE2QL1, RORC, MYL9, DIXDC1, SDC2, OLFML3, NR3C1, PRRG3, PCDH7, SNTB1, FHL1, ADGRL3, TMEM97,
DDAH1, ZNF704, ANKRD33B, PAMR1, FBLN1, SCN7A, GSTM3, NOVA1, SYNPO2, ADH1C, GLDC, SOAT1, RHOBTB3, GUCY1A2, HMGCS2, PDK3, ADCY2, CCN5, IGFBP5, NRN1, EN1, ACSBG1, ANAPC5, ZNF423, FBXO32,
SLC18A2, CRYAB, SERHL, ISM1, HOXC10, CDON, CYP39A1, BTC, MAMDC2, MYOCD, PDLIM4, CNKSR2, HSD11B1, SUSD2, ZBTB20, APOC1, RBP4, CREBRF, SRGAP2, PM20D1, TNMD, MTURN, PKIB, LRFN5, APOE,
RAI14, ENTREP1, HOXC6, GAL, FOXC1, NAP1L3, GSTA2, TMPRSS11E, LRRN4CL, AFF3, TIMP3, FCGBP, PDGFC, HLF, AQP9, RAB3B, ALCAM, COCH, TPM1, PTPN21, COL1A2, FIBIN, GSTA3, HLA-DQB1, ZNF99,
GREM2, KCNMB4, AGR3, CAB39L, FASN, PDK4, ADH1B, FRZB, OMD, PCDHB16, FAR2, SCEL, SCIN, DST, ELN, MGST1, SORBS2, OSR2, ZNF208, SESTD1, RAI2, CD207, EMX2, CMBL, PLA2R1,
SPRY2, OGN, ACOX2, SLC29A1, CD34, FLG2, RHPN2P1, SLC46A2, KRT79, ID4, CAMK2N1, ACTG2, MBNL2, LPL, AR, DBN1, SERTM1, CLMP, SOX5, FKBP7, ZNF600, TMEM255A, COBL, ANG, SPRR4,
RETREG1, BCL2, KRT77, RHOB, PIP, FA2H, ANKFN1, PSAPL1, GATA3, CACNA2D1, STXBP6, IGFBP6, GREM1, HOXB3, SERHL2, WDR72, PELI2, HS3ST6, IGFL4, TGFBR3, MACROD2, DKK2, KRT19, PDGFRL, ZBTB16,
SNX1, GSTA1, IGFL3, LGR5, SLITRK6, SORD, LONRF1, ACADL, ZSCAN18, ZNF91, RBM25, IL17D, RORA, MEOX2, FRMD3, MSMB, SORBS1, RGMB, FAM117A, SSBP2, CRIP1, PPARGC1A, F3, TCF7L1, FAM13A,
MFAP5, TARDBP, GXYLT2, HLA-DQB2, PCP4, KLF9, MYH14, FNDC1, ATL1, SVIP, SLC60A1, HINT3, FABP7, RBMS3, UST, PIK3C2G, CNN1, MAP1B, RNASE4, MAML2, FOS, CST6, EFNB2, SUGT1, SYNM,
LRRC17, WIF1, EIF3F, P4HA2, HOXA10, ALOX15B, SIK1, MYH11, ADRB2, ASPN, ZNF729, MCOLN3, PIK3R1, NEGR1, BCAR3, ELOVL3, CORO2B, TMEM47, ZNF493, CRAT, PLCB4, GAN, ADIPOQ, ENPP5, PDGFD,
AGTR1, IL17RD, GLDN, SP8, DPYSL3, APOD, EDIL3, CDHR1, FAM171B, TMEM237, CRISPLD1, SCGB2A1, CYP4B1, HSD3B2, ESR1, ACACB, RNF128, PGM5, PNPLA3, ARFGEF3, VAPA, GALNT16, EPCAM, TAFA5, SERPINA12,
HAO2, TLCD4, TFAP2B, SSPN, DES, CA6, PDZK1P1, NSUN6, SYBU, ADRB1, POSTN, CCL27, SLC26A2, PDZK1, ARHGEF26, TSPAN8, SPTLC3, RCAN2, IGDCC4, PEG3, PECR, CCND1, SMAD9, NR3C2, ITM2A,
PTN, DMD, EFEMP1, CHL1, PPFIBP1, PLEKHH1, CEP68, CLDN23, TCF7L2

Gene set: PMC8650163-Table 2.xlsx-PP Vs NN down-Unnamed 6
Study: PMC8650163
